muscular dystrophy-dystroglycanopathy type B15
Rattus norvegicus, Rat Genome Database disease ontology annotations

A muscular dystrophy-dystroglycanopathy type B that has material basis in homozygous or compound heterozygous mutation in the DPM3 gene on chromosome 1q22.

Identifier: DOID:0112376
Synonyms: congenital muscular dystrophy, DPM3-related; MDDGB15; muscular dystrophy-dystroglycanopathy (congenital with impaired intellectual development), type B, 15
Parent terms: is a autosomal recessive disease; is a muscular dystrophy-dystroglycanopathy type B
Evidence codes: ISO sequence orthology

Genes annotated directly (1):
- Dpm3 (dolichyl-phosphate mannosyltransferase subunit 3, regulatory): ISO from ClinVar; ISO from OMIM
